Neonatal systemic lupus erythematosus
Homo sapiens, Enrichr library Rare Diseases AutoRIF Gene Lists

Set type: genes associated with a disease
Resource: https://amp.pharm.mssm.edu/geneshot/

Genes (19):
- ITGA1 (integrin subunit alpha 1)
- CSMD1 (CUB and Sushi multiple domains 1)
- ACR (acrosin)
- KIT (KIT proto-oncogene, receptor tyrosine kinase)
- POLE (DNA polymerase epsilon, catalytic subunit)
- ST8SIA2 (ST8 alpha-N-acetyl-neuraminide alpha-2,8-sialyltransferase 2)
- BCR (BCR activator of RhoGEF and GTPase)
- CAPS (calcyphosine)
- SSB (small RNA binding exonuclease protection factor La)
- GPI (glucose-6-phosphate isomerase)
- RO60 (Ro60, Y RNA binding protein)
- CRP (C-reactive protein)
- TTPA (alpha tocopherol transfer protein)
- HP (haptoglobin)
- TLR9 (toll like receptor 9)
- HAL (histidine ammonia-lyase)
- TNF (tumor necrosis factor)
- TLR7 (toll like receptor 7)
- C3 (complement C3)
